Organism: Rattus norvegicus
Source: Rat Genome Database, Mammalian Phenotype annotations

Genes whose perturbation gives this phenotype (3):
- Chrna5 (cholinergic receptor nicotinic alpha 5 subunit): PMID:32841724
- Slc6a4 (solute carrier family 6 member 4): PMID:18581099
- Trpc4 (transient receptor potential cation channel, subfamily C, member 4): PMID:24555056; PMID:26988269

Phenotype: abnormal acquisiton of operant behavior for a cocaine reinforcer
any anomaly in the expression of a behavior associated with obtaining cocaine
Identifier: MP:0020906
Parent terms: is a abnormal cocaine self-administration
